Organism: Homo sapiens
Source: ChEA3, GTEx co-expression library
Content: the 300 genes whose expression follows the factor's most closely across GTEx samples

Co-expressed genes (300):
RAB25 SACK1H EVPL LAD1 PTK6 PROM2 IQANK1 PKP3 C6orf132 HES2 C19orf33 NMU TMEM79 LYPD3 RHOV EPHA1 GPR87 RARG TPRXL CAPN1 LY6D GRHL3 TTC22 KLF5 MAL2
MAB21L4 ZNF185 S100A14 S100A16 CALML3 CRYBG2 PLEKHN1 BARX2 IGSF3 PPL TMEM40 GRHL1 NCCRP1 TTLL12 CCDC120 ALDH3B2 JUP GJB5 EDAR TACSTD2 CAPNS2 CLCA2 GIPC1 KLK11 RAET1E
CDCP1 TRIM29 RIPK4 GSTP1 EVPLL ABTB3 SCEL SULT2B1 RAB38 CLIC3 TMEM184A SMAGP NECTIN1 ESRP1 EPS8L1 CWH43 GLTP SPINT1 ENDOU SDC1 BNIPL SOX15 TP53AIP1 NIPAL1 PGLYRP3
EPHX3 CARD14 PRRG4 SLURP1 SFN SACK1C AQP3 SH3GL1 RAPGEFL1 LINC02178 NECTIN4 A2ML1 SEMA3F RAB11A TRIM16 ZDHHC5 ESRP2 GRHL2 CRYBG1 IRF6 RHBDL2 DAPL1 RELCH TPRG1 EPHA2
VSIG10L ZNF750 CRABP2 REEP4 DSG1-AS1 NIBAN2 IVL CERS3 FAM135A SCRIB GSDMC USH1G STAP2 IL18 ERBB2 KDF1 LINC00958 STK24 IL20RB CSTA KRT5 MAPK13 DSG3 DUOXA1 ZDHHC13
MPZL2 PARD6G FABP5 EIF6 RASSF10 CD164L2 CYSRT1 NFE2L2 MIR205HG RBBP8NL CD9 PLD2 GGT6 KLK8 SPINK5 C1orf116 SACK1G GPR157 CNFN VAV3 ARHGEF5 SERPINB13 PYM1 SERPINB5 ALS2CL
LINC02560 CLTB KRT15 SOWAHC DSC2 RNF225 CBLC SPPL3 PHACTR4 MALL IL36R INAVA ARHGEF19 SACK1B IL1RN CTNND1 KLRG2 FZD10 ZBTB5 PPP1R13L C15orf62 TP63 TMPRSS11F DHRS1 FERMT1
ADH7 LPAR5 TMEM254 OTOP3 VPS4B RNF222 CELSR1 PERP EPS8L2 KRT13 GID8 TFAP2C GBP6 TECR OR7E91P SGPL1 CHMP4C IPPK PHLDB3 PAX9 GNA15 TMPRSS11BNL TGM1 PKP1 KRT4
RCC2 EHF UGT1A7 RAET1L HNRNPA1P33 N4BP3 ARF6 RREB1 DSC3 TBC1D10A SLC39A2 EFNA4 DEGS2 TMPRSS11GP OVOL1 GRB7 KLF8 PITX1 DGKA PGLYRP4 DTX2 SRD5A1 RAB14 RNF223 MUC21
SEMA4B GJB2 TMEM134 KRT78 BICD2 RHCG SACK1A TFAP2A GJB3 CRB3 SH2D3A RDH13 RAB10 SACK1F FOXN1 CDC42BPG NLRX1 PGM2 HOXB1 MYO5B SLC27A4 RABGGTA PLD1 CSTB RHOD
SLC61A1 CDS1 MARK2 EPHB3 CDH1 KCTD11 WNT7B SPRR3 SLC25A43 KLK10 SDCBP2 PLA2G3 MTA2 RAB27B SERPINB2 KLF3 ADGRF4 NIPAL2 RASAL1 TXN ARHGEF35 FGFBP1 CASTOR1 DSP MAST4
MAL TMPRSS11A EPN3 TMPRSS4 PRSS27 ZBTB7B SDR16C5 FUT3 TMEM154 TMOD3 EYA2 PIGN BAIAP2 ALDH3A1 TBX6 SPRR1A FTLP10 FAM110C GTF3C1 TMPRSS13 CBR3 ARL4D IRX4 PADI1 GJB6

Transcription factor: ZBTB7C (zinc finger and BTB domain containing 7C)
